Organism: Mus musculus
Source: miEAA, GO Annotations indirect mature

microRNAs (9):
- mmu-miR-466b-5p
- mmu-miR-466o-5p
- mmu-miR-544-3p
- mmu-miR-876-5p
- mmu-miR-1904
- mmu-miR-466c-5p
- mmu-miR-122-5p
- mmu-miR-568
- mmu-miR-511-3p

microRNA set: positive regulation of transferrin receptor binding (GO:1904437)
